Phenotype: Lagophthalmos
Species: Homo sapiens
Database: Human Phenotype Ontology gene annotations
Description: A condition in which the eyelids do not close to cover the eye completely.
Identifier: HP:0030001
Synonyms: Eyelids stay open; Inability to close the eyelids
Parent terms: is a Abnormal eyelid morphology
Child terms with annotated genes: Nocturnal lagophthalmos (7); Cicatricial lagophthalmos (1)

Genes with this phenotype in their diseases (23):
- ABCA12 (ATP binding cassette subfamily A member 12): Lamellar ichthyosis (ORPHA:313, frequent)
- ALOX12B (arachidonate 12-lipoxygenase, 12R type): Lamellar ichthyosis (ORPHA:313, frequent)
- ALOXE3 (arachidonate epidermal lipoxygenase 3): Lamellar ichthyosis (ORPHA:313, frequent)
- ASPRV1 (aspartic peptidase retroviral like 1): Lamellar ichthyosis (ORPHA:313, frequent)
- CDH1 (cadherin 1): blepharocheilodontic syndrome 1 (OMIM:119580, 8/8)
- CTNND1 (catenin delta 1): blepharocheilodontic syndrome 2 (OMIM:617681, 2/3)
- CYP4F22 (cytochrome P450 family 4 subfamily F member 22): Lamellar ichthyosis (ORPHA:313, frequent)
- DLX4 (distal-less homeobox 4): orofacial cleft 15 (OMIM:616788, 2/2)
- ECEL1 (endothelin converting enzyme like 1): distal arthrogryposis type 5D (OMIM:615065, 1/10)
- HNRNPK (heterogeneous nuclear ribonucleoprotein K): Au-Kline syndrome (OMIM:616580, 1/2)
- HOXB1 (homeobox B1): facial paresis, hereditary congenital, 3 (OMIM:614744, 3/3)
- IKZF2 (IKAROS family zinc finger 2): ICHAD syndrome (OMIM:621234, 1/1)
- KDM6A (lysine demethylase 6A): Kabuki syndrome (ORPHA:2322, occasional)
- KMT2D (lysine methyltransferase 2D): Kabuki syndrome (ORPHA:2322, occasional)
- LIPN (lipase family member N): Lamellar ichthyosis (ORPHA:313, frequent)
- MYMK (myomaker, myoblast fusion factor): Carey-Fineman-Ziter syndrome 1 (OMIM:254940, 1/1)
- NGLY1 (N-glycanase 1): Alacrimia-choreoathetosis-liver dysfunction syndrome (ORPHA:404454, very rare)
- NIPAL4 (NIPA like domain containing 4): Lamellar ichthyosis (ORPHA:313, frequent)
- POLR3A (RNA polymerase III subunit A): Wiedemann-Rautenstrauch syndrome (ORPHA:3455, very rare)
- PRR12 (proline rich 12): neuroocular syndrome 1 (OMIM:619539, 1/3)
- SDR9C7 (short chain dehydrogenase/reductase family 9C member 7): Lamellar ichthyosis (ORPHA:313, frequent)
- SULT2B1 (sulfotransferase family 2B member 1): Lamellar ichthyosis (ORPHA:313, frequent)
- TGM1 (transglutaminase 1): Lamellar ichthyosis (ORPHA:313, frequent)

Further genes annotated to more specific terms (8):
DUX4, ZMPSTE24, LMNA, RIPK4, DNMT3B, FRG1, SMCHD1, DUX4L1
